axonogenesis involved in innervation (GO:0060385)
Mus musculus, miEAA, GO Annotations indirect mature

microRNAs (31):
- mmu-let-7b-5p
- mmu-let-7e-5p
- mmu-miR-105
- mmu-miR-124-3p
- mmu-miR-149-5p
- mmu-miR-15a-5p
- mmu-miR-17-5p
- mmu-miR-181a-5p
- mmu-miR-1933-3p
- mmu-miR-200a-3p
- mmu-miR-203-3p
- mmu-miR-212-5p
- mmu-miR-24-3p
- mmu-miR-297a-5p
- mmu-miR-3074-2-3p
- mmu-miR-3108-5p
- mmu-miR-324-3p
- mmu-miR-337-3p
- mmu-miR-338-5p
- mmu-miR-339-3p
- mmu-miR-431-5p
- mmu-miR-466d-5p
- mmu-miR-466i-5p
- mmu-miR-466k
- mmu-miR-466l-5p
- mmu-miR-669e-5p
- mmu-miR-677-5p
- mmu-miR-692
- mmu-miR-706
- mmu-miR-758-3p
- mmu-miR-9-5p
